# Atrial fibrillation

Organism: Homo sapiens
Source: Enrichr library Jensen DISEASES
Set type: genes associated with a disease
Resource: http://diseases.jensenlab.org/

Genes (46):
F10, AHSP, P2RY12, KCNE5, KCNE1, ZNF143, KCNJ5, SCN3B, NKX2-5, KCNE3, KCNA5, SYNPO2L, CYP4F2, KCNJ4, CREM, VKORC1, PITX2, PIK3CD, PAAF1, ATF7, PCLAF, KCNK2, CYP2C9, ASRGL1, KCND3,
GAP43, ZFHX3, LIAS, RRM1, ACSL5, AFG2A, EQTN, ACSM1, FAS-AS1, KCNE4, KCNJ3, F2, PVR, KCNN3, AOPEP, GJA5, KCNJ2, CACNA1D, TBX5, RRM2, KCNK3
